microRNA set: 1,2-diacyl-sn-glycero-3-phosphocholine metabolic process (GO:0006653)
Species: Mus musculus
Database: miEAA, GO Annotations indirect mature

microRNAs (1):
mmu-miR-1912-3p
